positive regulation of establishment of protein localization
Canis lupus familiaris, Gene Ontology annotations

Any process that activates or increases the frequency, rate or extent of establishment of protein localization.

Identifier: GO:1904951
Synonyms: positive regulation of establishment of protein localisation; positive regulation of protein positioning; positive regulation of protein recruitment; up regulation of establishment of protein localisation; up regulation of establishment of protein localization; up regulation of protein positioning
Parent terms: is a positive regulation of biological process; is a regulation of establishment of protein localization
Regulates: positively regulates establishment of protein localization
Child terms with annotated genes: positive regulation of protein transport (106); positive regulation of protein targeting to membrane (10); positive regulation of establishment of protein localization to telomere (1)
Aspect: biological process
Evidence codes: IEA electronic annotation

Genes annotated directly (3):
- TREM2 (triggering receptor expressed on myeloid cells 2): involved in, IEA
- CEP135 (centrosomal protein 135): involved in, IEA
- CEP295 (centrosomal protein 295): involved in, IEA

Further genes annotated to more specific terms (117):
OAZ3, SIRT6, CAMK1, EFCAB7, LEP, CHP2, WRAP53, CNST, OAZ1, C1QTNF3, BAG3, GAS6, PIK3R2, FGB, TLR2, ANKRD1, KCNB1, F2RL1, FGG, POFUT3, ADCY8, SYTL4, POFUT4, GCG, APOE,
ZFAND1, RFX6, RAB29, TPR, HDAC3, TLR4, EXPH5, NNAT, VPS28, DOC2B, BLK, IPO5, CDH1, PGRMC1, BCAP31, CEP131, UCN3, ANXA13, B3GAT3, CD2AP, TGFB2, ANP32B, GOLPH3L, PPID, ICE1,
PDCD10, MAVS, A0A8I3MLP2, TNF, TCAF2, CLN3, PCNT, IRS2, PRNP, HCLS1, CAPN10, OAZ2, HRAS, TMEM181, DMAP1, C2CD5, EDEM2, NLGN2, PRKD1, APBB3, PRKCD, TRIM28, ZPR1, RAPGEF3, MLXIPL,
KIF20B, NR1H4, TRH, EDEM1, GPER1, TGFB1, TRPM5, MCU, XPO4, ERBB2, PTPN23, ECT2, PCM1, RIPOR1, MFF, STX4, ISL1, GHRL, PTPN22, TGFB3, PLK3, SOX4, C2CD2L, TM7SF3, AKAP5,
UBR5, INS, TCF7L2, LRRC8A, MIEF1, GCK, ATP13A2, TCAF1, EP300, OR51E2, STOM, SLC2A2, FFAR1, TMED10, MLLT6, RAN, RBM22
